# aminopeptidase

Organism: Homo sapiens
Source: Harmonizome dataset GeneRIF Biological Term Annotations
Set type: biological term
Association: gene-biological term associations from literature-supported statements describing functions of genes
Measurement: association by literature curation

Genes (27):
ERAP2 ERAP1 LTA4H IL6R AOPEP METAP2 TP53 LNPEP LAP3 ENPEP STK39 RNPEP MME SLC7A5 FHOD1 ANPEP DPP4 METAP1 XPNPEP2 DNPEP TNFRSF1A NCSTN S100A4 GPAA1 ACE
IL23R LVRN
